# ZBTB24 (zinc finger and BTB domain containing 24)

Organism: Homo sapiens
Source: TFLink, small- and large-scale evidence

Targets (1679):
DHX15, PRMT3, JADE1, KRT7, PGM2L1, YIF1A, ATXN7, NXPE1, C1GALT1, GOT2, SLC38A11, HERC1, ADGRB3, SAR1A, NUCKS1, DRC10, RET, SMARCAL1, USP54, MSANTD3, SDCCAG8, USP38, VIPAS39, TRIM44, BUB1B,
CARS2, TOB1, UBA5, SERPINE1, RXFP4, INTS5, BCL2L13, THEM4, ELMO2, RERE, FAM110C, DBT, SSH1, MRPS27, DEXI, POLE3, BEST3, RIOK2, DDX17, TBC1D12, NPDC1, KLRG1, HDAC6, RANGRF, CFAP100,
MTFP1, VPS41, SESN1, GAREM2, NINJ1, NR2C2AP, LRRC41, ZBTB32, NPM3, GSDMC, NELFB, ARL11, ARHGAP32, CAMKMT, CHCHD7, GLS, INO80C, TMEM131L, DCAF8, RNF170, TALDO1, RIMS3, SLC27A3, ALOXE3, IGLV1-51,
RBM43, NRP1, PDP2, ARMC1, SLC9A8, GFAP, ASPHD2, STX18, NUDT5, RAPGEF5, FAS, MLKL, RBM28, MCAT, HMGN5, TMEM232, BRD8, THAP1, ATP8B3, CCDC163, TRMT1, GNL1, DUSP19, CBX1, ZNF100,
VIM, EML2, PLRG1, C5AR1, SEZ6L2, LAP3, INSR, SUFU, CREG1, NAA15, MACROH2A2, NSMCE2, HAVCR1, PLA2G12A, KCNK10, PRKX, MPI, CCDC126, RGSL1, PCGF3, GPRC5B, TSN, GMEB1, SH3BGRL2, SF3B1,
GLT8D2, PHF5A, SH3BP2, FZD2, IFT27, AXIN2, BACH2, TARS2, NDUFA8, RPAP2, CFAP73, RAET1L, GINM1, MCCC2, PINK1, SLC4A4, DHX33, ACP1, NTSR1, INTU, SLC10A4, PSENEN, GTF2A2, SNX12, SCN2A,
ERP29, WASHC3, BROX, TTK, EIPR1, SNRPB, TRIM9, TAF6, MFAP3L, CNGB1, DNAJC28, ARHGAP40, BRI3BP, CASP9, CREB3L2, IL4R, DAD1, ZNF771, AP4B1, POLR1D, MID1, ROM1, KLK10, ACO2, ACBD7,
SLC29A1, RAD9A, ZFYVE19, LAMB3, FBXL18, BLTP3B, SAFB, CLPTM1, RDX, PIWIL2, KALRN, MARCHF4, ZHX1-C8orf76, MRPL4, KIFC3, TRPM6, F11, NSMAF, OXNAD1, PRSS48, KPTN, TXNDC17, SPA17, PELP1, ZNF440,
COPB1, TPRG1L, TMEM198, LRRK1, CA13, NEDD8, ZNF706, DMD, OSBPL11, ZER1, ASPH, KCTD2, SDHAF3, XPNPEP3, YARS1, MAN2B1, SLC35G2, DPYS, CKS1B, ZNF248, ARHGEF17, ACOX2, PSPC1, RAB3GAP2, PNPO,
UBXN8, BDH1, LMCD1, ANKHD1, TRAPPC13, SETMAR, TSHZ1, RAB3B, CNOT10, TRIML2, ASPHD1, RPS29, HMCN1, MTRES1, IMPA1, UBAP2, FMO4, PNKP, OTUB2, CHMP3, USF3, TAF8, CCDC191, SHOC2, BSX,
SYNJ1, LHFPL5, FBRS, CARD8, EPHX1, ATP5ME, SUPT16H, TEP1, MRPS18C, TM7SF2, KRTCAP2, SAMD12, ARAP1, NDUFC1, SEZ6, USP40, APOBEC3C, ARHGAP1, HEBP2, OGDH, MRPL19, ATP5PD, HABP4, RNF169, FAM20B,
BTBD9, ZNF169, LCORL, GGA2, CHPF, INKA2, FBXL12, SIK2, MKS1, FIS1, CLDN12, OLFML2B, LIN37, ISCU, SYT11, CTNND1, TMEM143, CNKSR3, SDR16C5, SPEG, TTLL7, CSGALNACT1, FAM3C, LNX2, PRSS3,
LAPTM4A, STARD10, ITGAL, MANEAL, EID2B, TRIB1, TLCD4-RWDD3, CHCHD5, TMEM52, PWWP3A, SUSD1, EFCAB11, EEF2KMT, ACTR5, FASTKD5, PRORP, PHKA1, H4C1, RAD51C, LMNA, TOMM20L, SH3YL1, DRC7, ZC2HC1C, NAMPT,
FAM13B, RCAN1, PRKN, PIGN, LRRC24, MAGI3, CEP104, HEATR1, EIF2AK4, HRH1, HTR5A, CHP1, CCDC32, DCLK2, NAA38, LRRC46, DHX8, MAPK8IP2, ACTMAP, GCA, SPRING, C1orf174, CCDC148, EEF1AKMT3, APBA3,
ING1, PSMB1, ENO4, EPM2A, SLC25A46, PPP1R9A, SEMA3B, H2BC13, RIOK3, RENBP, CAMK4, ID3, VPS54, TRIP4, ZNF320, SH3RF2, ATAD2, SMC2, PPP1R11, FHIP1B, FKBP15, MRC2, INO80B, PCM1, NMRAL1,
NAPA, MGAT5B, FOXRED1, ZNF175, DMKN, LSM5, DNAJC1, TMCC2, BNIP2, TRIM47, RESF1, CEP250, MAP3K5, FLAD1, KIAA0930, ANXA2R, MINDY2, METTL15, MYOF, RYR2, CCDC71L, CLEC2B, ADGRF2P, SNX27, PHLPP1,
IMPDH1, MRE11, ERBB3, NBPF3, KCTD16, F2, ZC3H7A, SGK2, NASP, ARHGAP24, MOCS1, PPM1B, LYLDT1, CLPX, ZNF112, RGMB, GOLGA8A, MYC, CYB561D2, MRO, STXBP3, CYB5D1, PPP3R1, CHM, TYW3,
CCDC167, ADORA2A, KLF5, MRPL11, C12orf76, ABHD10, GRAMD2B, RPS6KA5, FCSK, CCNC, NECTIN1, CUL4A, AMOT, MACC1, RNASEH2C, APOBEC3B, UBXN1, MCC, RNF103, YTHDF3, C6, ATF6, ENTREP2, UPF2, PALMD,
BTAF1, PROM2, RASGEF1C, CFAP20, ZFP62, RRP1B, HMGB2, HSPBP1, TMEM102, TRAV9-2, SLC43A2, OAF, SEM1, DCLRE1B, PKNOX1, ZNF33A, CPOX, ATP1B3, ZNF747, PEX1, RPL26L1, TPCN1, KCTD20, USP43, LIN7B,
ATP5F1C, TMEM134, KCNC3, AKR1C3, PSD4, TYW5, SCOC, ECT2, MTDH, SGF29, ATG2A, TTC21B, MUSK, CLDN6, CCDC149, ZBTB9, CLGN, TNFRSF12A, RABGGTB, ZXDA, TMEM62, MYH10, SLC46A1, LRIG2, FH,
ZHX1, BARHL1, TRIM23, B4GALNT3, LAMA3, BFSP1, DTNB, CCDC7, TLCD4, CPS1, TNC, LYPD5, DYNLT4, MAIP1, GCLM, GNAI2, PFKFB3, MDH1B, THYN1, ERCC5, BTBD19, USO1, CMC1, SCN4B, VPS11,
UQCRH, SPRY1, CYP1A1, STAP2, AQP7, TMPRSS4, OAS3, IFT140, ENPP4, SMARCAD1, NUDT7, SYT5, POLR1H, SNX25, ITPR1, COL9A3, IGSF11, EPHX2, GABARAPL1, PFDN5, POLR2I, ASTE1, TMEM181, BNIP3L, RBM48,
CDH23, MAP4K1, RAP2B, TRDC, MTHFS, ASGR1, EPRS1, DGKA, IL20RA, RIC8B, IDH3B, PYM1, SMIM7, UBE2B, KLHL20, STMN3, GMFG, NCKAP1, IL15, CFAP206, ARID5B, EPB41L2, ATP10D, CEP57L1, KPNA4,
RDH10, SF3B6, TRIM26, UQCC6, SLC27A5, DDB2, SULF1, KIF3C, SOD1, ZNF646, YKT6, MKRN1, MRPL54, ACP3, PGM2, TGOLN2, ZNF226, LIG4, ZSCAN2, MBIP, SEC61A1, CHRNA1, SCNN1A, GK2, UNC13D,
ZNF668, HCFC2, RPS27, SATB2, NFIB, DENND6A, SLC22A15, SLC35B4, SLC8A2, TENT5A, GEMIN8, CC2D2B, PPA1, CMTR1, ZFAND1, GDPGP1, RAB18, ZSCAN26, DNAJC8, H2AC11, RPL29, CWC22, ODAD1, SEC14L5, HYLS1,
CCDC93, DPP3, KMT2B, PCLAF, PRPF18, NR4A2, NCOA7, PPP1R1B, MYO18A, OSGEPL1, LRRC8B, DGLUCY, MRPL1, GNMT, PIP5K1A, TRPV2, RGS5, HIPK3, TFG, SEC22B, ADSS2, ZSCAN20, SIGIRR, SIRT1, NME1,
CMBL, DGCR2, SYP, HSPH1, CPEB4, KAZALD1, COQ9, TSACC, UBOX5, VHL, COG1, CLTCL1, KCTD3, GBA2, RAB27A, C6orf62, SGO1, LIPH, AREL1, FAM227B, MYRFL, MPV17, WBP1L, HS3ST5, CPED1,
SLC27A1, ADRA1A, AKAP1, CYP27A1, ACAD8, MAU2, GPR19, GFI1B, AKR1D1, SLC9A1, CARD19, SLC33A1, VCPKMT, MRFAP1L1, AHCYL2, ARL13B, SLC16A1, CREB3L4, MEAF6, GOLM1, TTI2, NUB1, EIF1AD, TRBV4-2, SLC4A8,
TRIM55, GPBP1L1, SVOP, ATP5IF1, NDUFA12, VGF, ZFAND6, B2M, FXYD3, PLAT, DDAH2, MLLT6, FAP, SLC1A1, BUD23, CLDN3, EBNA1BP2, TFB1M, EPB41L4B, LDB2, ESF1, MECOM, RPL34, DENND10, ANO10,
MSL2, ZNF443, CDK5RAP2, INO80, TYW2, TANK, PTPRN2, RIMS1, PPFIA3, HJV, CEP128, CYB561D1, CFL1, BICD2, COX6B1, MEF2C, DNAAF8, CDK12, KMO, TMEM185B, DAB2IP, C19orf81, ZNF613, ALG14, MED26,
ITPRIP, MUS81, ABCC12, TP53BP1, ZNF775, PRDX2, DPH3, MMD, KIF13B, AHSA1, MCFD2, USP46, ATP1A3, BTF3L4, MAT2A, LSM6, CLN3, MAP4, SMARCA2, KDM5D, GTPBP3, CYTH1, METTL3, NCAPD2, FBXO3,
TMEM192, ZNF76, NPPB, SHLD3, DPEP1, ATL1, LRFN2, CTSB, STMP1, ZBTB1, AADAT, LRAT, MON1A, ZNRF2, VKORC1, OXR1, TSLIG3B, ESRRA, RAP1A, FANCA, GPR158, CAPS2, SRRM3, MAPDA, HLA-DRB1,
GIN1, PRDM1, PLEKHG3, PRIM2, CHD8, ADGRG1, MMACHC, INO80B-WBP1, TIMM9, ADRM1, RUVBL2, PFAS, CNOT9, SEMA3E, PDE4C, FIRRM, SCRT1, GSPT1, CIT, DUS2, TRGV8, EIF2D, CENPS, NFKBIZ, GTF2H4,
PRSS35, RPL7, ADAM22, CPNE8, DEAF1, AKAP3, TPH2, PEBP1, ISLR, TTC23, LRIG1, PRMT9, ZNF616, GLO1, PAK6, SLC7A7, RNF43, CAPG, CARD14, ZNF283, ATF7IP2, SPMAP2L, ERCC4, ZFHX4, ZBTB24,
U2AF1L4, LPIN3, BST2, TTF1, MLST8, MAP4K5, KCNB1, BRINP3, ATAD3A, TAPT1, PDK2, CSNK1G2, APOBEC3D, BPNT2, CDHR2, RTTN, HSPE1-MOB4, GEN1, C4orf33, SLC41A2, C21orf91, CNTRL, AIDA, PPIP5K2, KIF16B,
LANCL1, SART3, VARS2, B9D2, SRSF6, MCUR1, PAK4, SPAG4, BCL11B, BRI3, PPIG, QTRT1, NUDT9, TDRD3, FASTKD1, TLL1, PKP4, RPL26, ALDH3B2, ZXDC, TMEM14A, PRR3, SH3GLB1, NKAIN1, ZCRB1,
ABHD4, CNPY3, PRUNE2, KBTBD6, MRPL3, NEK5, FCF1, COL3A1, RAB8B, GMFB, RAB7A, KRT80, USP35, SIAE, KBTBD3, PPP1R12B, NOX5, SCP2, CARMIL2, HOXB7, TRGV2, NME2, THAP7, MTFR1, WDR38,
FOXN3, CEP95, DBR1, NAALADL2, SPOCK3, EPSTI1, GBA1, OPRD1, TIMM13, MRPL30, TEFM, CEACAM19, NOLC1, SMG6, TMEM44, LMAN2L, TMEM14C, FAAP20, PALS2, ST13, NUP35, WDR62, CACNA1C, TMEM87A, GOT1,
SRSF9, DDX19A, SMG8, WASF3, PRSS16, PLAG1, CEP162, DCTPP1, DFFB, CDC40, APTX, ZNF232, RACK1, SDC1, IFT70A, ZBBX, KLHDC10, SESN3, CCDC82, PLBD1, SPCS1, TPK1, ENY2, NDUFB9, MRPL16,
HSPD1, CRYZ, SLC16A14, SPIRE2, UACA, IWS1, TRMT61B, NSG2, DYNC2I1, ACTR6, BBIP1, ZNF654, PSMD11, GBP5, PTRH2, APH1A, RASAL2, LOXL3, TINF2, UGGT1, CCDC171, IGFBP3, ST20, THAP6, CHPT1,
PRICKLE1, ADAMTSL5, APEH, PKD1L3, OSBPL6, BCL2L15, AK4, SNRPA, SNX18, CDK5RAP1, FGGY, DNAAF3, COIL, CDC16, VDAC1, DSP, RASSF3, NCALD, TRUB1, SLC35F2, DNAAF2, ST7, PRKCI, THADA, ICA1L,
DDX5, CLECL1, PRKCH, TRAF7, PCID2, TPRKB, SPOP, SPATA4, NKPD1, EPS8L2, ANKRD49, DAND5, SAFB2, CLIP4, NARS2, ZNF490, GPR6, IPO11, DRC8, GPATCH2, VAV3, TVP23B, PPP1R3D, NUCB1, IL6,
STPG1, AQP3, LYG2, CSF1R, BMPR1A, HELQ, TUBD1, SLC39A3, SYN1, TMEM254, MGST3, PSMD8, PIK3R3, ACAA2, CDC123, SHC1, PXT1, NEK11, UBQLN2, PATZ1, COQ2, CACNB3, BANP, MSMO1, MTR,
HSPBAP1, TCTN2, RGS20, CDKL1, VPS33B, STAT5B, HSPE1, NCEH1, CEP350, CD2AP, CPE, SLC5A6, OGDHL, PIK3CA, TMOD2, SOCS2, SCNN1D, TDP1, MRPS9, FDPS, PRXL2B, KCTD21, CLIC4, CYB5R4, SNRK,
VARS1, GAB1, PREPL, SPP1, DUT, DCAF11, ZBTB26, NFATC4, KGD4, FRRS1, CTNNB1, TUBA1A, UNC13A, FAM133B, DOK1, NPLOC4, PIP5KL1, INVS, NMNAT3, ZNF302, NDUFAF1, NYAP2, BIN3, DNER, RBSN,
F5, COX6C, PSKH2, CHRNA6, CNPY2, NTPCR, SPATS2, MTHFD2, PHRF1, EDEM2, EXD1, YBX3, HTR1A, SAMD4A, ACSS2, ZNF273, SNRNP27, EIF4G1, COMMD1, RSU1, CPVL, SLC25A1, BBS2, RPS6KB1, ZC3H4,
GEM, ZNF600, GRB7, MIS12, HNRNPLL, AP3B2, UBIAD1, MYO5B, CDKN2A, CDH17, HMOX2, SNAI2, RPS10, RNGTT, FZD1, ACOT7, SNX2, WDR36, EBF2, RPH3A, SLC35B1, SH2D6, ERP44, SIN3A, ANKRD26,
RGS9, TBC1D19, ALPK2, NANP, LHX2, DCST2, TLK1, ISY1, BASP1, N4BP2L2, PRR15, TRBV13, TMEM38B, PLA2G4A, HMCES, FRS2, ATRAID, EVI5, RCHY1, ZFC3H1, MTPN, TRIM46, COG2, FRMD6, TEX14,
ZNF792, ARMH1, RNF144B, ARL6, PPM1L, SLC38A6, RBMS2, LRRTM4, KCNK1, ACTL6B, GDI2, TGIF1, TUBA1C, S100A1, RAB33B, TBCB, NMRK1, H1-10, SARS2, NAALAD2, TRMT5, DAXX, CUEDC1, NR1H2, IL20,
RAET1E, OCRL, NRSN2, NDC80, MRPS33, METTL18, EMC2, P2RX6, TMEM209, ATAD1, ZNF264, RPS12, ARG2, KIAA0586, PLEKHM3, ZNF189, BLVRA, ZBP1, EXOC3L1, SETD9, GRPEL2, STX5, DDX60L, PAFAH2, SPAG7,
ZNF408, ASAH1, SHANK2, FAM228B, METTL14, SMC6, KCNH6, RNFT2, ARL1, HIBADH, MTERF1, ENDOG, SH3BGRL, MPP2, SP140L, ARHGEF39, ZNF33B, SLC31A1, SCAMP5, HSF2BP, PSD, ARTN, NT5DC3, TATDN1, CGGBP1,
SMIM30, GPNMB, ZNF79, PEX12, HLX, MRPL55, DTWD1, LTV1, MRPS30, CREM, SNRPC, TASP1, R3HCC1, TSPAN31, CCDC174, TCAF1, CCT4, SPATS2L, CBLB, GTF3C3, WASHC5, RAP1GAP2, PDIA6, NUDCD1, MRPL51,
RMC1, VTN, LSM14A, CAPN15, GM2A, BTN2A2, NCOA4, TRAK1, RABAC1, MVB12A, HIGD2B, ABHD13, SNX16, NIPA2, BANF1, PTPRN, MAD2L1, YY1, TMEM216, TRANK1, ACTR1A, SRD5A3, MYPN, ARRDC4, TBX18,
ZNF579, PLK4, SMAD4, ESR2, GSTO2, ENGASE, TESK1, G3BP2, MRPL13, ZSWIM1, SMG1, SYNE1, CDC37, MSH5, PRSS12, TIMM17A, NCLN, EDN1, SMAGP, TMPRSS11E, MRPS12, GTF3A, HSPA12A, GLRA1, EPB41L1,
TSPAN3, DIABLO, PDE4B, ANTXR2, PFKP, DSN1, MED28, FAABTP, WDR5, IFT172, COASY, TMEM184A, ASAP1, PYGL, FASTKD2, NUF2, MRPL10, S100A13, SPHK1, CENPB, CLOCK, FST, NDUFA10, IER3IP1, M1AP,
ROBO3, THAP2, PEF1, LYNX1, WIZ, MYEOV, CZIB, KDM5A, SPIN3, HHIP, NDUFAF6, ELOVL6, CTNNBIP1, SRR, TMEM217, PLEKHB1, ANK3, XKRX, FBXL15, ZNF800, LIMD1, CCND3, MCTP2, HAPLN1, GLI1,
FAM167A, CEP192, CEP41, FSTL3, ATXN2, CPSF6, TMEM184B, PSMC1, DUS3L, TMEM41A, DPH6, PKP3, VWC2L, FANCD2, MRPL34, TRBV5-5, KIF20A, RBM22, NECTIN3, USP48, ADAM28, DNAJB4, NPEPPS, CHCHD2, C1RL,
STAT4, ST3GAL6, AKIRIN2, MLEC, SLC26A6, MEX3A, OSTC, BLOC1S2, KLHL24, TLE2, AZIN1, PCSK5, SYK, CCDC68, MAP1S, RBCK1, NMT2, SCYL3, CYP4B1, KIAA0753, ZFPM2, PAQR4, SLC22A4, PDLIM1, TMEM245,
MAP3K9, KIAA0319, AMBRA1, GNA13, GALE, LMNTD1, DNAJB14, WASF1, IL31RA, PRPSAP1, OSBP2, PTCH1, C6orf47, CCDC69, ARHGDIB, DNAH2, NEUROD4, NR3C1, SMTN, ASH2L, MKRN3, CNPY4, BMS1, ATP6V1B2, GRM1,
CHMP7, ERVK3-1, IDH3A, EPC1, C15orf61, DUSP3, DYNLT2B, RPS10-NUDT3, NIPSNAP1, IQCF6, DPEP2, MYO1A, DDAH1, IMMT, POLDIP3, SIDT1, HLA-DPB1, ZBED3, HDAC9, SKIC8, NDUFV2, MX1, CRIP2, LRRC23, SIN3B,
ICAM3, CA11, CAST, TMEM14B, PALB2, ANKS3, PTRHD1, ANKRD29, GPAT3, GOLGA3, TNFRSF10A, DES, STX11, CEP170, ORMDL3, ACBD5, ZNF695, HRH3, TRAPPC9, TSC22D1, TRIM4, CARF, ITIH4, LEMD2, RGP1,
MAST4, CFAP57, SLC39A1, EGLN2, AASDH, PDGFRA, ZNF521, FRAS1, ZNF451, HPD, MIMS2, AP1S1, TMEM127, NPRL2, ANKZF1, DCTN5, WDR11, RBBP5, TBC1D22B, RHBDF2, ESS2, NBPF11, M6PR, BBS4, ADGRF1,
DNAL1, EMP3, CDCA7, SLC4A5, DLL4, ZNF383, WASF2, DYNLL1, TLN2, XDH, FAM111B, PPHLN1, CUL3, SPIN1, ADAP2, FZD9, L3MBTL3, CELF4, BCO2, TMEM106B, FES, DMTF1, SPNS3, DYRK2, POC1A,
ATG9A, IFIH1, KIF18B, KCNT1, ZMYND11, MAL2, POLL, IFNAR1, MTRF1, SKAP2, PPM1N, CNOT6, CLDN1, CDKL3, GANC, RAB17, DRC12, SPRED2, ABRAXAS2, PXK, TSPAN10, POLQ, NRG2, RNF187, SCGB2A1,
LYPLA2, SCG2, QTRT2, VAMP7, GMPR2, EYA3, PLPP3, GLIS2, LRRC57, GLT8D1, ZNF787, SUGP1, ABRACL, CALD1, SRPRA, TMEM63C, ZNF181, MIEF2, GGCX, IPO4, RALY, CCR3, NUDT14, EFHB, CCDC77,
UPP1, MSX2, CHMP4C, RABGAP1L, DXO, ARNT, HHATL, RPA2, POU3F1, SLC36A4, GOLGA7B, ATP2B4, TMEM147, RPL32, MAPK8IP1, TMEM69, PI4KB, TXNDC12, AMIGO2, VSIG10, ZNF574, RAI14, NEDD8-MDP1, RSL24D1, SYNPO2,
CCT3, SLC51A, TPM4, SLC18B1, PJA2, RUNDC3A, NUDT8, CENPO, MTBP, SLC49A4, SCG3, TXNRD1, CISD3, CSNK1E, SNX22, EML3, CORO1C, SNRPB2, RBIS, CREBZF, SERTAD3, NT5C2, FAM13A, MOB1A, PGBD5,
THOC5, XPR1, PSMA3, TBP
